microRNA set: SCCPDH
Species: Homo sapiens
Database: miEAA, miRTarBase mature

microRNAs (1):
hsa-miR-15b-5p
